dronedarone
Homo sapiens, DrugCentral

Targets (10):
- CACNG1 (calcium voltage-gated channel auxiliary subunit gamma 1): pIC50 6.699; ion channel
- HCN1 (hyperpolarization activated cyclic nucleotide gated potassium channel 1): blocker; mechanism of action; ion channel
- HCN2 (hyperpolarization activated cyclic nucleotide gated potassium and sodium channel 2): blocker; mechanism of action; ion channel
- HCN3 (hyperpolarization activated cyclic nucleotide gated potassium channel 3): blocker; mechanism of action; ion channel
- HCN4 (hyperpolarization activated cyclic nucleotide gated potassium channel 4): blocker; mechanism of action; ion channel
- KCNA5 (potassium voltage-gated channel subfamily A member 5): pIC50 5.63; ion channel
- KCNH2 (potassium voltage-gated channel subfamily H member 2): pIC50 6.5; ion channel
- KCNQ2 (potassium voltage-gated channel subfamily Q member 2): blocker; pIC50 8; ion channel
- THAP1 (THAP domain containing 1): pIC50 4.229; unclassified
- THRA (thyroid hormone receptor alpha): pIC50 4.229; nuclear hormone receptor
